Pathway: RUNX1 regulates transcription of genes involved in interleukin signaling
Species: Rattus norvegicus
Database: Reactome, Enrichment Map gene sets
Identifier: 10186837
Note: members projected from human orthologs

Genes (3):
Cbfb, Elf1, Runx1
